Compound: AMINEPTINE
Species: Homo sapiens
Database: Probes & Drugs

Targets (4):
- DRD1 (dopamine receptor D1): antagonist; drug target
- HTR2C (5-hydroxytryptamine receptor 2C): biochemical pActivity 6.77
- SLC6A3 (solute carrier family 6 member 3): inhibitor; biochemical pActivity 5.82
- DRD2 (dopamine receptor D2): antagonist; drug target
